Organism: Homo sapiens
Source: miEAA, TransmiR Transcription factors precursor

microRNAs (321):
hsa-mir-548aa-2, hsa-mir-4706, hsa-mir-6771, hsa-mir-5702, hsa-mir-4796, hsa-mir-2355, hsa-mir-422a, hsa-mir-181a-2, hsa-mir-6823, hsa-mir-6783, hsa-mir-6795, hsa-mir-3945, hsa-mir-1269a, hsa-mir-134, hsa-mir-29b-2, hsa-mir-6787, hsa-mir-4257, hsa-mir-627, hsa-mir-4654, hsa-mir-548d-1, hsa-mir-597, hsa-mir-548z, hsa-mir-6076, hsa-mir-125b-1, hsa-mir-4774,
hsa-mir-198, hsa-mir-3611, hsa-mir-663a, hsa-mir-7848, hsa-mir-2278, hsa-mir-6849, hsa-mir-944, hsa-mir-568, hsa-mir-4659b, hsa-mir-6726, hsa-mir-5010, hsa-mir-943, hsa-mir-606, hsa-mir-1234, hsa-mir-7111, hsa-mir-4440, hsa-mir-9898, hsa-mir-5193, hsa-mir-1227, hsa-mir-620, hsa-mir-554, hsa-mir-4655, hsa-mir-4514, hsa-mir-4748, hsa-mir-5189,
hsa-mir-16-1, hsa-mir-4670, hsa-mir-1284, hsa-mir-28, hsa-mir-151a, hsa-mir-182, hsa-mir-103b-1, hsa-mir-7850, hsa-mir-6754, hsa-mir-6799, hsa-mir-4667, hsa-mir-4263, hsa-mir-4430, hsa-mir-661, hsa-mir-10523, hsa-mir-643, hsa-mir-5692c-2, hsa-mir-2110, hsa-mir-320c-1, hsa-mir-3662, hsa-mir-3649, hsa-mir-6766, hsa-mir-8086, hsa-mir-6789, hsa-mir-4766,
hsa-mir-6758, hsa-mir-6718, hsa-mir-6513, hsa-mir-1276, hsa-mir-4506, hsa-mir-4308, hsa-mir-146b, hsa-mir-6865, hsa-mir-936, hsa-mir-301b, hsa-mir-21, hsa-mir-548s, hsa-mir-1972-2, hsa-mir-6866, hsa-mir-708, hsa-mir-4635, hsa-mir-6125, hsa-mir-1302-5, hsa-mir-6728, hsa-mir-6770-2, hsa-mir-6793, hsa-mir-6514, hsa-mir-1249, hsa-mir-145, hsa-mir-613,
hsa-mir-664a, hsa-mir-3613, hsa-mir-6883, hsa-mir-638, hsa-mir-4640, hsa-mir-6803, hsa-mir-6811, hsa-mir-4751, hsa-mir-335, hsa-mir-8053, hsa-mir-6864, hsa-mir-619, hsa-mir-12136, hsa-mir-6502, hsa-mir-6737, hsa-mir-4457, hsa-mir-30e, hsa-mir-15a, hsa-mir-3690-1, hsa-mir-4485, hsa-mir-3919, hsa-mir-6732, hsa-mir-5682, hsa-mir-649, hsa-mir-4518,
hsa-mir-635, hsa-mir-12127, hsa-mir-3654, hsa-mir-3925, hsa-mir-618, hsa-mir-626, hsa-mir-6876, hsa-mir-6843, hsa-mir-676, hsa-mir-4420, hsa-mir-548at, hsa-mir-8082, hsa-mir-9500, hsa-mir-612, hsa-mir-548ax, hsa-mir-9-3, hsa-mir-6847, hsa-mir-138-2, hsa-mir-3143, hsa-mir-3960, hsa-mir-124-1, hsa-mir-3193, hsa-mir-616, hsa-mir-4646, hsa-mir-6796,
hsa-mir-7855, hsa-mir-451a, hsa-mir-6716, hsa-mir-4729, hsa-mir-3130-2, hsa-mir-1539, hsa-mir-3151, hsa-mir-29c, hsa-mir-7155, hsa-mir-761, hsa-mir-6511a-3, hsa-mir-1205, hsa-mir-378e, hsa-mir-4526, hsa-mir-2467, hsa-mir-3145, hsa-mir-345, hsa-mir-4673, hsa-mir-6511a-2, hsa-let-7a-2, hsa-mir-6079, hsa-mir-148b, hsa-mir-4732, hsa-mir-3191, hsa-mir-6753,
hsa-mir-181b-2, hsa-mir-6730, hsa-mir-3163, hsa-mir-27a, hsa-mir-8077, hsa-mir-1908, hsa-mir-10395, hsa-mir-4678, hsa-mir-6769b, hsa-mir-4804, hsa-mir-10396a, hsa-mir-6802, hsa-mir-2909, hsa-mir-4747, hsa-mir-3174, hsa-mir-3122, hsa-mir-4279, hsa-mir-23a, hsa-mir-4671, hsa-mir-4282, hsa-mir-3118-3, hsa-mir-3907, hsa-mir-3921, hsa-mir-648, hsa-mir-4289,
hsa-mir-4451, hsa-mir-3692, hsa-mir-3648-2, hsa-mir-4761, hsa-mir-107, hsa-mir-6731, hsa-mir-3651, hsa-mir-34a, hsa-mir-4676, hsa-mir-6784, hsa-mir-4530, hsa-mir-3690-2, hsa-mir-4772, hsa-mir-6775, hsa-mir-4727, hsa-mir-32, hsa-mir-130b, hsa-mir-6742, hsa-mir-4707, hsa-mir-6870, hsa-mir-5690, hsa-mir-3118-2, hsa-mir-6861, hsa-mir-3157, hsa-mir-6741,
hsa-mir-6739, hsa-mir-5196, hsa-mir-4504, hsa-mir-6889, hsa-mir-617, hsa-mir-1290, hsa-mir-4688, hsa-mir-5698, hsa-mir-4754, hsa-mir-6504, hsa-mir-548p, hsa-mir-1469, hsa-mir-2861, hsa-mir-4266, hsa-mir-3154, hsa-mir-101-2, hsa-let-7a-1, hsa-mir-4771-2, hsa-mir-4441, hsa-mir-4773-1, hsa-mir-5687, hsa-mir-12119, hsa-mir-8055, hsa-mir-10399, hsa-mir-4660,
hsa-mir-199b, hsa-mir-1972-1, hsa-mir-4645, hsa-mir-95, hsa-mir-6798, hsa-mir-3928, hsa-mir-29a, hsa-mir-150, hsa-mir-6853, hsa-mir-4428, hsa-mir-1229, hsa-mir-548h-2, hsa-mir-30c-2, hsa-mir-6124, hsa-mir-3678, hsa-mir-7705, hsa-mir-1207, hsa-mir-3198-1, hsa-mir-122, hsa-mir-223, hsa-mir-581, hsa-mir-11401, hsa-mir-1825, hsa-mir-3688-2, hsa-mir-7973-2,
hsa-mir-4744, hsa-mir-505, hsa-mir-24-2, hsa-mir-339, hsa-mir-11181, hsa-mir-4270, hsa-mir-4287, hsa-mir-6804, hsa-mir-3146, hsa-mir-7845, hsa-mir-4776-2, hsa-mir-6886, hsa-mir-12135, hsa-mir-6746, hsa-mir-3126, hsa-mir-3529, hsa-mir-5194, hsa-mir-10522, hsa-mir-4771-1, hsa-mir-3128, hsa-mir-922, hsa-mir-1243, hsa-mir-4444-1, hsa-mir-3605, hsa-mir-5190,
hsa-mir-664b, hsa-mir-4312, hsa-mir-4648, hsa-mir-144, hsa-mir-4285, hsa-mir-4437, hsa-mir-3134, hsa-mir-6813, hsa-mir-100, hsa-mir-1976, hsa-mir-1200, hsa-mir-10394, hsa-mir-4750, hsa-mir-2052, hsa-mir-548c, hsa-mir-3926-1, hsa-mir-30c-1, hsa-mir-5696, hsa-mir-155, hsa-mir-629, hsa-mir-12126

microRNA set: CEBPA
